POT1 (Homo sapiens): relations recorded in curated interaction databases

POT1 interacts with ABCD1 (BioGRID) [PMID 20811636]; ACD (IntAct/DIP/BioGRID/HPRD) [PMID 15181449, 15231715, 15383534, 16189514, 16880378, 17632522 and 6 more]; ACOT7 (IntAct/BioGRID) [PMID 21044950]; ACTB (IntAct/BioGRID) [PMID 21044950]; ACTN4 (IntAct/BioGRID) [PMID 21988832]; ACY1 (IntAct/BioGRID) [PMID 21044950]; AFAP1L2 (IntAct/BioGRID) [PMID 21044950]; AHCY (IntAct/BioGRID) [PMID 21044950]; AHNAK (IntAct/BioGRID) [PMID 21044950]; AIM2 (IntAct/BioGRID) [PMID 25665578]; AIPL1 (IntAct/BioGRID) [PMID 21044950]; ALDH1A1 (IntAct/BioGRID) [PMID 21988832]; ALDH3A1 (IntAct/BioGRID) [PMID 21044950]; AMPD2 (IntAct/BioGRID) [PMID 21044950]; ANKMY2 (IntAct/BioGRID) [PMID 21044950]; ANXA2 (IntAct/BioGRID) [PMID 21044950]; ANXA4 (IntAct/BioGRID) [PMID 21044950]; APPL2 (IntAct/BioGRID) [PMID 21044950]; ARHGDIA (IntAct/BioGRID) [PMID 21044950]; ARID3B (IntAct/BioGRID) [PMID 21044950]; ARRB1 (IntAct/BioGRID) [PMID 21044950]; ATF2 (BIND) [PMID 15546613]; ATXN2L (BioGRID) [PMID 20811636]; AVL9 (IntAct/BioGRID) [PMID 26496610]; BAG2 (BioGRID) [PMID 33961781].
POT1 interacts with BAG3 (IntAct/BioGRID) [PMID 21044950]; BCAS2 (BioGRID) [PMID 21988832]; BIN2 (IntAct/BioGRID) [PMID 21044950]; BRCA1 (IntAct/BioGRID) [PMID 29656893, 34112789]; BRCC3 (BioGRID) [PMID 35831314]; C2orf74 (BioGRID) [PMID 21988832]; CALD1 (IntAct/BioGRID) [PMID 20811636, 21044950]; CAMK1D (IntAct/BioGRID) [PMID 21044950]; CCDC32 (IntAct/BioGRID) [PMID 21044950]; CCDC9 (IntAct/BioGRID) [PMID 21044950]; CCM2 (IntAct/BioGRID) [PMID 21044950]; CEP131 (BioGRID) [PMID 20811636]; CFAP58 (BioGRID) [PMID 20811636]; CFL1 (IntAct/BioGRID) [PMID 21044950]; CFL2 (IntAct/BioGRID) [PMID 25416956, 32296183]; CKB (IntAct/BioGRID) [PMID 21044950]; CLIC3 (IntAct/BioGRID) [PMID 21044950]; CNST (IntAct/BioGRID) [PMID 21044950]; CORO1A (BioGRID) [PMID 21988832]; COX6A2 (IntAct/BioGRID) [PMID 21988832]; CPNE3 (IntAct/BioGRID) [PMID 21044950]; CPPED1 (IntAct/BioGRID) [PMID 21044950]; CREBBP (BioGRID) [PMID 20811636]; CRK (IntAct/BioGRID) [PMID 21044950]; CRYGS (IntAct/BioGRID) [PMID 21044950].
POT1 interacts with CSNK2B (BioGRID) [PMID 21988832]; CTC1 (IntAct/DIP) [PMID 22763445]; CYLC2 (BioGRID) [PMID 20811636]; CYP4F11 (IntAct/BioGRID) [PMID 21988832]; DBN1 (IntAct/BioGRID) [PMID 21044950]; DBNL (IntAct/BioGRID) [PMID 21044950]; DCLRE1B (IntAct/BioGRID) [PMID 26496610]; DCX (IntAct/BioGRID) [PMID 21044950]; DDX19B (IntAct/BioGRID) [PMID 21044950]; DDX3X (BioGRID) [PMID 20811636]; DDX3Y (BioGRID) [PMID 20811636]; DNAJB1 (BioGRID) [PMID 20811636]; DNAJB11 (BioGRID) [PMID 20811636]; DNPH1 (IntAct/BioGRID) [PMID 21044950]; DOK2 (IntAct/BioGRID) [PMID 21044950]; DPP3 (IntAct/BioGRID) [PMID 21044950]; DPYSL3 (IntAct/BioGRID) [PMID 21044950]; E2F1 (BIND) [PMID 11799067]; E2F4 (BIND) [PMID 11799067, 15525513, 15782160]; ECI1 (IntAct/BioGRID) [PMID 21988832]; EEF1D (IntAct/BioGRID) [PMID 21044950]; EIF3G (IntAct/BioGRID) [PMID 21044950]; EIF4B (IntAct/BioGRID) [PMID 21044950]; EIF5 (BioGRID) [PMID 35271311]; ENO2 (IntAct/BioGRID) [PMID 21044950].
POT1 interacts with ENSA (IntAct/BioGRID) [PMID 21044950]; EPB41L1 (IntAct/BioGRID) [PMID 21044950]; EVL (IntAct/BioGRID) [PMID 21044950]; F5 (BioGRID) [PMID 20811636]; FAM131B (IntAct/BioGRID) [PMID 21044950]; FBP1 (IntAct/BioGRID) [PMID 21044950]; FES (IntAct/BioGRID) [PMID 21044950]; FLI1 (BIND) [PMID 15735734]; GAMT (IntAct/BioGRID) [PMID 21044950]; GAPDH (IntAct/BioGRID) [PMID 21044950]; GAS2L1 (IntAct/BioGRID) [PMID 21044950]; GCM1 (BIND) [PMID 15864327]; GFPT2 (IntAct/BioGRID) [PMID 21044950]; GNMT (IntAct/BioGRID) [PMID 21044950]; GPA33 (IntAct/BioGRID) [PMID 21044950]; GPR52 (IntAct/BioGRID) [PMID 21044950]; GRN (IntAct/BioGRID) [PMID 21988832]; H2AC20 (BioGRID) [PMID 27228173]; H4C1 (BioGRID) [PMID 30804502]; H4C11 (BioGRID) [PMID 30804502]; H4C12 (BioGRID) [PMID 30804502]; H4C13 (BioGRID) [PMID 30804502]; H4C14 (BioGRID) [PMID 30804502]; H4C15 (BioGRID) [PMID 30804502]; H4C16 (BioGRID) [PMID 30804502].
POT1 interacts with H4C2 (BioGRID) [PMID 30804502]; H4C3 (BioGRID) [PMID 30804502]; H4C4 (BioGRID) [PMID 30804502]; H4C5 (BioGRID) [PMID 30804502]; H4C6 (BioGRID) [PMID 30804502]; H4C8 (BioGRID) [PMID 30804502]; H4C9 (BioGRID) [PMID 30804502]; HAAO (IntAct/BioGRID) [PMID 21044950]; HLCS (IntAct/BioGRID) [PMID 21044950]; HMOX1 (IntAct/BioGRID) [PMID 21044950]; HNMT (IntAct/BioGRID) [PMID 21044950]; HOXA3 (IntAct/BioGRID) [PMID 21044950]; HRNR (BioGRID) [PMID 33961781]; HSP90AB1 (IntAct/BioGRID) [PMID 21044950]; HSPA1A (IntAct/BioGRID) [PMID 21044950]; HSPA1B (BioGRID) [PMID 21044950]; HSPA7 (BioGRID) [PMID 21044950]; ID1 (IntAct/BioGRID) [PMID 26496610]; IFRD2 (IntAct/BioGRID) [PMID 21044950]; IL1RN (IntAct/BioGRID) [PMID 21044950]; ISYNA1 (IntAct/BioGRID) [PMID 21044950]; IVL (IntAct/BioGRID) [PMID 21044950]; JUN (BIND) [PMID 15546613]; JUND (BioGRID) [PMID 35831314]; KHDRBS1 (IntAct/BioGRID) [PMID 21988832].
POT1 interacts with KIAA1191 (IntAct/BioGRID) [PMID 21044950]; KMT2A (BIND) [PMID 15960974]; KPRP (BioGRID) [PMID 33961781]; KRT18 (IntAct/BioGRID) [PMID 21988832]; LAMC3 (BioGRID) [PMID 21988832]; LASP1 (IntAct/BioGRID) [PMID 21044950]; LDHA (IntAct/BioGRID) [PMID 21044950]; LDHB (IntAct/BioGRID) [PMID 21044950]; LPP (BioGRID) [PMID 20634563]; MADD (IntAct/BioGRID) [PMID 21044950]; MAGEA4 (IntAct/BioGRID) [PMID 21044950]; MAP4 (IntAct/BioGRID) [PMID 21044950]; MAP4K2 (IntAct/BioGRID) [PMID 21044950]; MAP7 (IntAct/BioGRID) [PMID 21044950]; MATR3 (BioGRID) [PMID 35831314]; MCPH1 (DIP) [PMID 19287395]; MDC1 (IntAct/BioGRID) [PMID 29656893]; MDM2 (IntAct/BioGRID) [PMID 21988832]; MICA (IntAct/BioGRID) [PMID 21044950]; MSH6 (BioGRID) [PMID 35831314]; MT1X (IntAct/BioGRID) [PMID 21044950]; MVK (IntAct/BioGRID) [PMID 21044950]; MVP (BioGRID) [PMID 21988832]; MYO5C (BioGRID) [PMID 21988832]; NAP1L1 (IntAct/BioGRID) [PMID 21988832].
POT1 interacts with NCAPH (BioGRID) [PMID 35831314]; NCCRP1 (BioGRID) [PMID 33961781]; NCDN (IntAct/BioGRID) [PMID 21044950]; NOL3 (IntAct/BioGRID) [PMID 21044950]; NR3C1 (BioGRID) [PMID 31182584]; NUDC (IntAct/BioGRID) [PMID 21044950]; NUDCD2 (IntAct/BioGRID) [PMID 21044950]; NXNL1 (IntAct/BioGRID) [PMID 21044950]; PACSIN1 (IntAct/BioGRID) [PMID 21044950]; PACSIN2 (IntAct/BioGRID) [PMID 21044950]; PAGE2 (IntAct/BioGRID) [PMID 21044950]; PAGE5 (IntAct/BioGRID) [PMID 21044950]; PAK4 (IntAct/BioGRID) [PMID 21044950]; PALM (IntAct/BioGRID) [PMID 21044950]; PCBP1 (BioGRID) [PMID 20811636]; PCMT1 (BioGRID) [PMID 20811636]; PCP4 (IntAct/BioGRID) [PMID 21044950]; PDE1B (IntAct/BioGRID) [PMID 21044950]; PDLIM2 (IntAct/BioGRID) [PMID 21044950]; PEX5 (IntAct/BioGRID) [PMID 21044950]; PFKP (IntAct/BioGRID) [PMID 21044950]; PGLS (IntAct/BioGRID) [PMID 21044950]; PGM1 (IntAct/BioGRID) [PMID 21044950]; PGM2 (IntAct/BioGRID) [PMID 21044950]; PHYHD1 (IntAct/BioGRID) [PMID 21044950].
POT1 interacts with PHYKPL (IntAct/BioGRID) [PMID 21044950]; PIPOX (IntAct/BioGRID) [PMID 21044950]; PLAT (BioGRID) [PMID 20811636]; POLDIP3 (BioGRID) [PMID 20811636]; POLR2A (BIND) [PMID 15899964]; POLR2MP1 (BioGRID) [PMID 20811636]; PPIA (BioGRID) [PMID 20811636]; PPP1R10 (DIP) [PMID 19287395]; PRKCD (BioGRID) [PMID 35271311]; PRKDC (IntAct/BioGRID) [PMID 26496610]; PRMT7 (IntAct/BioGRID) [PMID 21044950]; PROSER2 (IntAct/BioGRID) [PMID 21044950]; PYM1 (IntAct/BioGRID) [PMID 21044950]; RAD50 (BioGRID) [PMID 35831314]; RASGEF1C (BioGRID) [PMID 20811636]; RBKS (IntAct/BioGRID) [PMID 21044950]; RBL2 (BIND) [PMID 15525513]; RBM14 (BioGRID) [PMID 20811636]; RECQL4 (IntAct/BioGRID) [PMID 21044950]; RGS14 (IntAct/BioGRID) [PMID 21044950]; RHOU (BioGRID) [PMID 26598620]; RIF1 (BioGRID) [PMID 21988832]; RPAP1 (IntAct/BioGRID) [PMID 21044950]; RPS19 (BioGRID) [PMID 20811636]; RPS2 (BioGRID) [PMID 20811636].
POT1 interacts with RPS6 (BioGRID) [PMID 20811636]; RPS7 (BioGRID) [PMID 20811636]; RPS8 (BioGRID) [PMID 20811636]; RPSA (IntAct/BioGRID) [PMID 21044950]; RSRC2 (IntAct/BioGRID) [PMID 26496610]; RTN4 (IntAct/BioGRID) [PMID 21044950]; S100A7 (BioGRID) [PMID 20811636]; S100A8 (BioGRID) [PMID 20811636]; SARS1 (IntAct/BioGRID) [PMID 21044950]; SBDS (IntAct/BioGRID) [PMID 21044950]; SERTAD1 (BioGRID) [PMID 21988832]; SFPQ (BioGRID) [PMID 20811636]; SH3BP1 (IntAct/BioGRID) [PMID 21044950]; SIM2 (BIND) [PMID 11782478]; SLX4IP (BioGRID) [PMID 34187905]; SNCG (IntAct/BioGRID) [PMID 21044950]; SNX22 (BioGRID) [PMID 20811636]; SPTAN1 (BioGRID) [PMID 20811636]; STIP1 (IntAct/BioGRID) [PMID 21044950]; STN1 (IntAct/DIP) [PMID 22763445]; STUB1 (IntAct/BioGRID) [PMID 21044950]; SULT1B1 (IntAct/BioGRID) [PMID 21044950]; SULT1C2 (IntAct/BioGRID) [PMID 21044950]; SULT4A1 (IntAct/BioGRID) [PMID 21044950]; SUZ12 (BIND) [PMID 15225548].
POT1 interacts with SYAP1 (IntAct/BioGRID) [PMID 21044950]; TAF1 (BIND) [PMID 15899964]; TAGLN (IntAct/BioGRID) [PMID 21044950]; TBCD (IntAct/BioGRID) [PMID 21044950]; TERF1 (IntAct/DIP/BioGRID/HPRD) [PMID 12768206, 15231715, 15383534, 16880378, 20811636, 26186194 and 3 more]; TERF2 (IntAct/DIP/BioGRID/HPRD) [PMID 15383534, 16880378, 19287395, 19651898, 20811636, 26496610 and 3 more]; TERF2IP (IntAct/DIP/BioGRID/HPRD) [PMID 15316005, 15383534, 16880378, 19287395, 26496610, 28514442 and 2 more]; TERT (BioGRID) [PMID 21855630]; THRAP3 (BioGRID) [PMID 20811636]; TINF2 (IntAct/DIP/BioGRID/HPRD) [PMID 12768206, 15181449, 15231715, 15316005, 15383534, 16880378 and 7 more]; TMPRSS13 (BioGRID) [PMID 20811636]; TMSB10 (IntAct/BioGRID) [PMID 21044950]; TMSB4Y (IntAct/BioGRID) [PMID 21044950]; TNKS (BioGRID/HPRD) [PMID 12768206]; TOMM34 (IntAct/BioGRID) [PMID 21044950]; TP53BP1 (BioGRID) [PMID 29656893]; TPI1 (IntAct/BioGRID) [PMID 21044950]; TPP1 (IntAct/DIP/BioGRID) [PMID 22763445, 25172512]; TRIM16 (IntAct/BioGRID) [PMID 21044950]; TRIP10 (IntAct/BioGRID) [PMID 21044950]; TRIP6 (BioGRID) [PMID 20634563]; TUBB2A (IntAct/BioGRID) [PMID 21044950]; TUBB4B (IntAct/BioGRID) [PMID 21044950]; TWF2 (IntAct/BioGRID) [PMID 21044950]; WIPI2 (IntAct/BioGRID) [PMID 21044950].
POT1 interacts with XAGE2 (IntAct/BioGRID) [PMID 21044950]; XRCC6 (IntAct/BioGRID) [PMID 26496610]; XRN2 (BioGRID) [PMID 34112789]; YTHDF1 (BioGRID) [PMID 20811636]; YTHDF2 (BioGRID) [PMID 20811636]; YTHDF3 (BioGRID) [PMID 20811636]; YWHAE (IntAct/BioGRID) [PMID 21044950]; YWHAG (IntAct/BioGRID) [PMID 21044950]; ZBED2 (IntAct/BioGRID) [PMID 21988832]; ZBTB49 (BioGRID) [PMID 21988832]; ZFP36L1 (IntAct/BioGRID) [PMID 21044950]; ZNF32 (IntAct/BioGRID) [PMID 21988832]; ZNF790 (IntAct/BioGRID) [PMID 21044950].
POT1 is in a complex with ACD (IntAct/CORUM) [PMID 14681455, 15181449, 15231715, 15316005, 15383534, 20125188 and 4 more]; RAD50 (CORUM) [PMID 15316005]; TERF1 (IntAct/CORUM) [PMID 14681455, 15181449, 15231715, 15316005, 15383534, 20125188 and 4 more]; TERF2 (IntAct/CORUM) [PMID 14681455, 15181449, 15316005, 15383534, 20125188, 21346783 and 3 more]; TERF2IP (IntAct/CORUM) [PMID 14681455, 15181449, 15316005, 15383534, 20125188, 21346783 and 3 more]; TINF2 (IntAct/CORUM) [PMID 14681455, 15181449, 15231715, 15316005, 15383534, 20125188 and 4 more]; TNKS (CORUM) [PMID 15316005].